ZNF594 (zinc finger protein 594)
Homo sapiens, ChEA3 tissue library, urinary

Content: genes co-expressed with the factor in samples of this tissue

Co-expressed genes (300):
ZFP30, DPY19L3, ZNF780B, ZSCAN12, ALG10B, CREBZF, RIF1, SENP6, ZNF260, MATR3, NHLRC2, ZNF181, ZNF529, MTX3, SRSF10, ZDHHC17, ZSCAN23, PRP4K, ZNF207, PRPF39, PTAR1, PANK3, ZNF283, NR2C1, XPO1,
MPHOSPH9, DMTF1, ZNF234, TUT4, ZNF84, MGA, CEP78, ICE2, CEP57L1, CEP83, MMS22L, ZNF221, ZNF227, ZNF776, FZD3, TUBE1, ETNK1, DCAF16, PHIP, PPP1R9A, TEX15, ZNF224, DOP1A, CBX5, ZFYVE16,
FANCM, PHF3, PYGO1, ZNF510, PCM1, CEP295, HELLS, ALMS1, ZNF451, ZNF546, GTF2H2, DDX55, NAA16, ZKSCAN8, NAALAD2, WDR33, ZC3H14, OTUD3, ZNF772, ZNF606, ZNF714, EDRF1, CCDC14, KNTC1, BRIP1,
SREK1, PTCD3, UBE3D, HACE1, CEP97, TAS2R43, ZNF507, ZNF678, ZNF45, PIK3C3, MED23, PTBP2, ZNF248, ZNF711, YTHDC2, RP11-673D15.8, TAS2R15P, ZNF268, ZRANB3, RLIM, CHD1, GEN1, MCM9, CEP290, RBM22P4,
PCDH9, MTBP, KRR1, BMPR1A, ZNF226, NAA25, RP11-288K12.1, TAS2R31, REV3L, CCNT1, RBAK, GPR151, SMAD4, MRE11, NSD1, SRSF1, EPHA7, BCLAF1, DZIP1, DDX52, CTDSPL2, NUP155, ANAPC5, ABI2, DCP2,
CAND1, SCAI, ANGEL2, AKAP5, ZNF417, ZBTB37, TAS2R19, STXBP4, ZNF230, CCP110, ATG2B, CCDC150, ZNF567, RPGRIP1L, ZNF286A, SMAD9, CPLANE1, SHPRH, DICER1, ZNF605, ZFX, ZNF8, FBXO22, TAS2R20, AQR,
ZFP14, GCFC2, TMPO, SFPQ, G2E3, SLF2, TFDP2, TASOR2, THOC1, BPTF, TMEM161B, OR10AD1, METTL3, BRCA2, TAS2R46, SYCP2L, RP11-673D15.9, TOGARAM1, ZBTB40, PIAS2, N4BP2, NUP58, ZNF543, FUBP1, FANCD2,
KNL1, TBX18, RBM39, MRPS30, RP11-86K22.1, MYSM1, ZBTB10, GPATCH2L, ATAD5, TRMT11, MLH3, ZNF461, S100PBP, SUV39H2, GTF3C3, ZGRF1, ZNF559, NCBP3, RANBP2, MDN1, TRDMT1, KLF12, TCERG1, KIAA0753, APPBP2,
PTCD2, TAS2R64P, ZNF607, N4BP2L2, TMED8, CEP162, LCORL, HELZ, ZNF568, ZNF180, ZNF570, ZBTB24, RBM41, KHDC4, USP32P2, TAS2R30, TTC21B, TARBP1, SLF1, ZNF37BP, ZSCAN26, RP11-436M15.1, RBM15, LATS1, WDR11,
U2SURP, NUP43, TAS2R13, G3BP1, RPAIN, THAP5, AFG2A, ATG14, TASOR, HP1BP3, FBXL21P, RP11-63K6.1, RBM26, NEU3, ARL17A, ZNF235, ZNF300, ZCCHC8, RP11-578F21.1, C2CD5, CENPF, ZNF155, MON2, TPR, MYH10,
CSRNP3, LONRF2, DGCR8, SCAF8, ZNF644, ZNF790, ACVR2B, FAT3, SOCS4, ZNF33A, ZNF514, RBM12B, FKTN, SKIC3, APC, PCNX1, TAS2R50, ZNF146, SF3B1, TEFM, XPO4, CCDC144BP, GATC, CEP95, RBBP4,
PIKFYVE, ZNF100, SMYD4, KRABD2, ZNF197, THADA, VHL, KIF3A, TRIM52, TADA2A, ADAT2, PCNX4, WDR12, MACF1, BMS1P1, FAM135A, RTTN, CENPC, MARCHF6, ZNF530, ZFAND4, ERCC6L2, ZNF8-ERVK3-1, ANKRD26, HNRNPU
